Phenotype: cell cycle progression: absent
Species: Saccharomyces cerevisiae S288C
Database: Saccharomyces Genome Database phenotype annotations
Description: Progression of cells through the mitotic cell cycle.

Genes whose perturbation gives this phenotype (2):
- ATG1 (serine/threonine protein kinase ATG1): null, classical genetics, nitrogen starvation, cell cycle progression from G2/M to G1 PMID:23382696
- ATG2 (Atg2p): null, classical genetics, nitrogen starvation, cell cycle progression from G2/M to G1 PMID:23382696
